Organism: Drosophila melanogaster
Source: TargetScan Fly 7.2
Method: predicted from conserved seed matches in 3' UTRs; 8mer sites are usually the strongest, then 7mer-m8 and 7mer-A1

Predicted targets whose best site is 7mer-a1 (11):
- eIF1A (eukaryotic translation initiation factor 1A)
- Ih (I[[h]] channel)
- DIP-beta (Dpr-interacting protein beta)
- Octbeta3R (Octopamine beta3 receptor)
- CG1273 (uncharacterized protein)
- CG42700 (uncharacterized protein)
- tup (tailup)
- GABA-B-R1 (metabotropic GABA-B receptor subtype 1)
- Tsp96F (Tetraspanin 96F)
- CG14817 (uncharacterized protein)
- HtrA2 (HTRA2-related serine protease)

Predicted targets whose best site is 7mer-m8 (12):
Bicra, Mlc2, PCB, unc-13-4A, bif, pps, Toll-7, fz4, sns, Fs(2)Ket, C901, nuf

Predicted targets whose best site is 8mer (21):
brat, Ca-alpha1T, CG10345, CG14238, CG32647, CG43066, CG5191, DCP2, Ddc, eIF3i, heix, JhI-21, jus, mam, ple, pros, Ptp61F, Pu, Teh1, Trf2, Ubr3

microRNA family: miR-929-3p
